# Juberg-Hayward Syndrome

Organism: Homo sapiens
Source: Rat Genome Database disease ontology annotations
Evidence codes: IAGP association of genotype and phenotype

Genes annotated directly (2):
- ESCO2 (establishment of sister chromatid cohesion N-acetyltransferase 2): IAGP from OMIM; IAGP from ClinVar PMID:16380922; IAGP from ClinVar PMID:25741868
- FLNA (filamin A): IAGP from ClinVar PMID:18414213; IAGP from ClinVar PMID:28492532

Identifier: DOID:9005190
Synonyms: cleft lip/palate with radial head and digital anomalies; cleft lip-palate with abnormal thumbs and microcephaly; cranio-oro-digital syndrome; JHS; orocraniodigital syndrome
Parent terms: is a microcephaly; is a syndrome; is a orofaciodigital syndrome; is a Dwarfism; is a Craniofacial Abnormalities
